mitochondrial complex V (ATP synthase) deficiency nuclear type 4B
Danio rerio, Alliance of Genome Resources disease annotations

A mitochondrial complex V (ATP synthase) deficiency nuclear type 4 characterized by onset at birth of horizontal and vertical nystagmus, abnormal primitive reflexes, and tonus dysregulation, followed by fatal encephalopathy that has material basis in autosomal recessive inheritance.

Identifier: DOID:0070462
Synonyms: MC5DN4B; mitochondrial complex V (ATP synthase) deficiency, nuclear type 4B, encephalopathic type
Parent terms: is a autosomal recessive disease; is a mitochondrial complex V (ATP synthase) deficiency nuclear type 4
Evidence codes: IEA electronic annotation

Associated genes (1):
- atp5f1a (ATP synthase F1 subunit alpha): implicated via orthology, IEA based on ATP5F1A (Hsa)
